# (S)-ROSCOVITINE

Organism: Homo sapiens
Source: Probes & Drugs

Targets (14):
- CCNE1 (cyclin E1): cellular pActivity 6.62
- CDK1 (cyclin dependent kinase 1): biochemical pActivity 6.19; cellular pActivity 6.1
- CDK2 (cyclin dependent kinase 2): biochemical pActivity 6.58
- CDK5 (cyclin dependent kinase 5): biochemical pActivity 6.7
- CDK7 (cyclin dependent kinase 7): biochemical pActivity 6.3
- CDK9 (cyclin dependent kinase 9): biochemical pActivity 6.64
- CHRM1 (cholinergic receptor muscarinic 1): biochemical pActivity 5.4
- CYP1A2 (cytochrome P450 family 1 subfamily A member 2): biochemical pActivity 4.9
- CYP2C9 (cytochrome P450 family 2 subfamily C member 9): biochemical pActivity 6.5
- CYP2D6 (cytochrome P450 family 2 subfamily D member 6 (gene/pseudogene)): biochemical pActivity 4.5
- CYP3A4 (cytochrome P450 family 3 subfamily A member 4): biochemical pActivity 4.9
- HIF1A (hypoxia inducible factor 1 subunit alpha): biochemical pActivity 4.5
- NFKB1 (nuclear factor kappa B subunit 1): biochemical pActivity 4.95
- TSHR (thyroid stimulating hormone receptor): biochemical pActivity 4.5
